Stiff person syndrome
Homo sapiens, Enrichr library Rare Diseases AutoRIF Gene Lists

Set type: genes associated with a disease
Resource: https://amp.pharm.mssm.edu/geneshot/

Genes (91):
- ABO (ABO, alpha 1-3-N-acetylgalactosaminyltransferase and alpha 1-3-galactosyltransferase)
- ACSL1 (acyl-CoA synthetase long chain family member 1)
- ALDH5A1 (aldehyde dehydrogenase 5 family member A1)
- AMN (amnion associated transmembrane protein)
- AMPH (amphiphysin)
- ARHGAP26 (Rho GTPase activating protein 26)
- ARHGEF9 (Cdc42 guanine nucleotide exchange factor 9)
- ASNS (asparagine synthetase (glutamine-hydrolyzing))
- ATP1A3 (ATPase Na+/K+ transporting subunit alpha 3)
- ATXN3 (ataxin 3)
- BCR (BCR activator of RhoGEF and GTPase)
- BIN1 (bridging integrator 1)
- C2 (complement C2)
- C3 (complement C3)
- C7 (complement C7)
- CA1 (carbonic anhydrase 1)
- CBLIF (cobalamin binding intrinsic factor)
- CBS (cystathionine beta-synthase)
- CD4 (CD4 molecule)
- CDR2 (cerebellar degeneration related protein 2)
- CEACAM5 (CEA cell adhesion molecule 5)
- CHIA (chitinase acidic)
- CLN3 (CLN3 lysosomal/endosomal transmembrane protein, battenin)
- CLPTM1 (CLPTM1 regulator of GABA type A receptor forward trafficking)
- COIL (coilin)
- CRH (corticotropin releasing hormone)
- CSF1 (colony stimulating factor 1)
- CSF1R (colony stimulating factor 1 receptor)
- CTNNB1 (catenin beta 1)
- DMD (dystrophin)
- DPP6 (dipeptidyl peptidase like 6)
- EMD (emerin)
- ERG (ETS transcription factor ERG)
- FH (fumarate hydratase)
- GABARAP (GABA type A receptor-associated protein)
- GABRA1 (gamma-aminobutyric acid type A receptor subunit alpha1)
- GABRG2 (gamma-aminobutyric acid type A receptor subunit gamma2)
- GAD1 (glutamate decarboxylase 1)
- GAD2 (glutamate decarboxylase 2)
- GAN (gigaxonin)
- GLRA1 (glycine receptor alpha 1)
- GLRB (glycine receptor beta)
- GPHN (gephyrin)
- GRINA (glutamate ionotropic receptor NMDA type subunit associated protein 1)
- HBA1 (hemoglobin subunit alpha 1)
- HLA-B (major histocompatibility complex, class I, B)
- HLA-DQB1 (major histocompatibility complex, class II, DQ beta 1)
- HLA-DRB1 (major histocompatibility complex, class II, DR beta 1)
- HPX (hemopexin)
- HSD17B2 (hydroxysteroid 17-beta dehydrogenase 2)
- HSD17B4 (hydroxysteroid 17-beta dehydrogenase 4)
- IDS (iduronate 2-sulfatase)
- IGLON5 (IgLON family member 5)
- ITCH (itchy E3 ubiquitin protein ligase)
- KIT (KIT proto-oncogene, receptor tyrosine kinase)
- KY (kyphoscoliosis peptidase)
- LGI1 (leucine rich glioma inactivated 1)
- MAG (myelin associated glycoprotein)
- MAK (male germ cell associated kinase)
- MARCO (macrophage receptor with collagenous structure)
- MED1 (mediator complex subunit 1)
- MICA (MHC class I polypeptide-related sequence A)
- MSC (musculin)
- MTM1 (myotubularin 1)
- NOTO (notochord homeobox)
- NUCLEOLIN (nucleolin multifunctional protein)
- OSCAR (osteoclast associated Ig-like receptor)
- PIP (prolactin induced protein)
- POMC (proopiomelanocortin)
- PRKN (parkin RBR E3 ubiquitin protein ligase)
- PTPRN (protein tyrosine phosphatase receptor type N)
- RAN (RAN, member RAS oncogene family)
- REN (renin)
- SEC24D (SEC24 homolog D, COPII component)
- SLA (Src like adaptor)
- SLC6A5 (solute carrier family 6 member 5)
- SLC7A10 (solute carrier family 7 member 10)
- SMS (spermine synthase)
- SPR (sepiapterin reductase)
- SREBF2 (sterol regulatory element binding transcription factor 2)
- SRI (sorcin)
- STRADA (STE20 related adaptor alpha)
- STS (steroid sulfatase)
- SUOX (sulfite oxidase)
- TOR1A (torsin family 1 member A)
- TPO (thyroid peroxidase)
- TRAK1 (trafficking kinesin protein 1)
- TRIO (trio Rho guanine nucleotide exchange factor)
- TTN (titin)
- WBP2 (WW domain binding protein 2)
- WDR26 (WD repeat domain 26)
